Organism: Mus musculus
Source: Gene Ontology annotations
Aspect: biological process
Evidence codes: IEA electronic annotation; IGI genetic interaction; IMP mutant phenotype; ISO sequence orthology; ISS sequence or structural similarity

Genes annotated directly (7):
- Pirb (paired Ig-like receptor B): acts upstream of or within, IMP PMID:12021780
- Cd40 (CD40 antigen): involved in, IGI with Traf3ip2 PMID:18624351; IGI with Cd40 PMID:18624351
- Cd19 (CD19 antigen): involved in, IMP PMID:7543183
- Cd70 (CD70 antigen): involved in, ISS; IEA; ISO
- Fas (Fas cell surface death receptor): acts upstream of or within, IMP PMID:18199416
- Traf3ip2 (TRAF3 interacting protein 2): involved in, IGI with Traf3ip2 PMID:18624351; IGI with Cd40 PMID:18624351
- Msh2 (mutS homolog 2): acts upstream of or within, IMP PMID:9697843; IMP PMID:9927509

Further genes annotated to more specific terms (181):
AI182371, Aicda, Batf, Bcl10, Bcl3, Btk, C1qa, C1qb, C1qc, C1ra, C1rb, C1s1, C1s2, C2, C3, C4a, C4b, Card9, Ccr6, Cd40lg, Cd74, Cd81, Cfh, Cr2, Crp,
Csf2rb, Csf2rb2, Ercc1, Exo1, Exosc3, Exosc6, Fcer1a, Fcer1g, Fcer2a, Fcgr1, Fcgr2b, Fcgr3, Fcgr4, Fcmr, Fcrlb, H2-DMa, Hc, Hspd1, Icosl, Igh-J, Igh-VJ558, Igh-VX24, Igha, Ighd, Ighe,
Ighg, Ighg1, Ighg2a, Ighg2b, Ighg2c, Ighg3, Ighm, Ighv1-11, Ighv1-12, Ighv1-15, Ighv1-16, Ighv1-22, Ighv1-23, Ighv1-24, Ighv1-26, Ighv1-31, Ighv1-34, Ighv1-39, Ighv1-4, Ighv1-42, Ighv1-43, Ighv1-47, Ighv1-5, Ighv1-50, Ighv1-53,
Ighv1-54, Ighv1-55, Ighv1-56, Ighv1-58, Ighv1-61, Ighv1-62-3, Ighv1-63, Ighv1-64, Ighv1-66, Ighv1-67, Ighv1-7, Ighv1-72, Ighv1-75, Ighv1-76, Ighv1-77, Ighv1-78, Ighv1-80, Ighv1-81, Ighv1-82, Ighv1-84, Ighv1-85, Ighv10-1, Ighv10-3, Ighv11-1, Ighv11-2,
Ighv12-3, Ighv13-2, Ighv14-1, Ighv14-2, Ighv14-3, Ighv14-4, Ighv16-1, Ighv2-2, Ighv2-3, Ighv2-4, Ighv2-5, Ighv2-6, Ighv2-6-8, Ighv2-7, Ighv2-9, Ighv2-9-1, Ighv3-1, Ighv3-3, Ighv3-4, Ighv3-5, Ighv3-6, Ighv3-8, Ighv4-1, Ighv5-12, Ighv5-12-4,
Ighv5-16, Ighv5-17, Ighv5-4, Ighv5-6, Ighv5-9, Ighv6-3, Ighv6-4, Ighv6-5, Ighv6-6, Ighv6-7, Ighv8-11, Ighv8-12, Ighv8-13, Ighv8-2, Ighv8-4, Ighv8-5, Ighv8-6, Ighv8-8, Ighv8-9, Ighv9-1, Ighv9-2, Ighv9-3, Ighv9-4, Iglc1, Iglc2,
Iglc3, Igll1, Il13ra2, Il2rb, Il4ra, Il9, Il9r, Inpp5d, Irf7, Lig4, Mad2l2, Mlh1, Msh6, Myd88, Nbn, Nfkbiz, Pcyt1a, Prkcd, Rnf168, Rnf8, Sanbr, Shld1, Shld2, Shld3, Swap70,
Tcirg1, Tnfsf13, Trex1, Ung, Xrcc4, Zp3

GO term: B cell mediated immunity
Any process involved with the carrying out of an immune response by a B cell, through, for instance, the production of antibodies or cytokines, or antigen presentation to T cells.
Identifier: GO:0019724
Synonyms: B lymphocyte mediated immune effector process; B lymphocyte mediated immunity; B-cell mediated immune effector process; B-cell mediated immunity; B-lymphocyte mediated immune effector process; B-lymphocyte mediated immunity
Parent terms: is a lymphocyte mediated immunity; is a adaptive immune response based on somatic recombination of immune receptors built from immunoglobulin superfamily domains
Child terms with annotated genes: B cell antigen processing and presentation (2); immunoglobulin mediated immune response (183)
